Disease: enhanced S-cone syndrome
Species: Homo sapiens
Database: Rat Genome Database disease ontology annotations
Description: A retinal disease that is characterized by early onset night blindness, hypersensitivity to blue light, and in some cases a more general retinal degeneration.
Identifier: DOID:0090059
Synonyms: clumped pigmentary retinal degeneration; ESCS; Favre hyaloideoretinal degeneration; Goldmann-Favre syndrome; retinoschisis with early hemeralopia
Parent terms: is a autosomal recessive disease; is a syndrome; is a retinal degeneration; is a Vision Disorders; is a Hereditary Eye Diseases
Child terms with annotated genes: enhanced S-cone syndrome 1 (1); enhanced S-cone syndrome 2 (1)
Evidence codes: EXP inferred from experiment; IAGP association of genotype and phenotype; ISO sequence orthology; ISS sequence or structural similarity

Genes annotated directly (3):
- NRL (neural retina leucine zipper): IAGP from ClinVar PMID:11694879; ISS from MouseDO
- PRPH2 (peripherin 2): ISO PMID:23650562
- NR2E3 (nuclear receptor subfamily 2 group E member 3): EXP from CTD; IAGP from ClinVar; IAGP from ClinVar PMID:10655056; 18 more
